Organism: Xenopus tropicalis
Source: Gene Ontology annotations
Aspect: biological process
Evidence codes: IEA electronic annotation

Genes annotated directly (3):
- LOC100487399 (protein CutA homolog): acts upstream of or within, IEA
- mtf1 (metal-regulatory transcription factor 1): acts upstream of or within, IEA
- cuta (cutA divalent cation tolerance homolog): acts upstream of or within, IEA

Further genes annotated to more specific terms (37):
- loxl2 (lysyl oxidase like 2)
- crip1 (cysteine-rich protein 1 (intestinal))
- abcb6 (ATP binding cassette subfamily B member 6 (LAN blood group))
- rasa4 (RAS p21 protein activator 4)
- slc25a24 (solute carrier family 25 member 24)
- casr (calcium-sensing receptor)
- slc13a2 (solute carrier family 13 member 2)
- kcnmb2 (potassium channel subfamily M regulatory beta subunit 2)
- cpne7 (copine VII)
- slc30a8 (solute carrier family 30 (zinc transporter), member 8)
- cpne2 (copine II)
- grin2b (glutamate receptor, ionotropic, N-methyl D-aspartate 2B)
- pdcd6 (programmed cell death 6)
- cpne8 (copine VIII)
- cpne9 (copine family member IX)
- kcnmb1 (potassium channel subfamily M regulatory beta subunit 1)
- slc30a10 (solute carrier family 30 member 10)
- atp7a (ATPase copper transporting alpha)
- grin2c (glutamate receptor, ionotropic, N-methyl D-aspartate 2C)
- kcnmb3 (potassium channel subfamily M regulatory beta subunit 3)
- slc30a1 (solute carrier family 30 member 1)
- kcnmb4 (potassium channel subfamily M regulatory beta subunit 4)
- LOC101730999 (probable zinc transporter protein DDB_G0282067)
- slc30a3 (solute carrier family 30 (zinc transporter), member 3)
- cpne1 (copine I)
- hvcn1 (hydrogen voltage gated channel 1)
- slc30a4 (solute carrier family 30 (zinc transporter), member 4)
- cpne3 (copine III)
- adgrv1 (adhesion G protein-coupled receptor V1)
- cpne4 (copine IV)
- sumo1 (small ubiquitin like modifier 1)
- prnp (prion protein)
- slc30a2 (solute carrier family 30 member 2)
- cpne5 (copine V)
- grin2a (glutamate receptor, ionotropic, N-methyl D-aspartate 2A)
- rasal1 (RAS protein activator like 1 (GAP1 like))
- grin2d (glutamate receptor, ionotropic, N-methyl D-aspartate 2D)

GO term: response to metal ion
Any process that results in a change in state or activity of a cell or an organism (in terms of movement, secretion, enzyme production, gene expression, etc.) as a result of a metal ion stimulus.
Identifier: GO:0010038
Synonyms: response to metal
Parent terms: is a response to chemical
Child terms with annotated genes: response to zinc ion (13); response to lithium ion (1); response to cadmium ion (2); response to copper ion (3); response to calcium ion (18); cellular response to metal ion (17); stress response to metal ion (4)
